Organism: Homo sapiens
Source: MSigDB 2026.2.Hs, positional gene sets

Members (61):
- ACTN4P1 (actinin alpha 4 pseudogene 1)
- ARLN (allregulin)
- ARSJ (arylsulfatase family member J)
- ARSJ-DT (ARSJ divergent transcript)
- CAMK2D (calcium/calmodulin dependent protein kinase II delta)
- CEP170P1 (centrosomal protein 170 pseudogene 1)
- CICP16 (capicua transcriptional repressor pseudogene 16)
- CIR1P2 (CIR1 pseudogene 2)
- CUL4AP1 (cullin 4A pseudogene 1)
- EIF3KP3 (eukaryotic translation initiation factor 3 subunit K pseudogene 3)
- ENSG00000221245
- ENSG00000288781
- ENSG00000293005
- ENSG00000301001
- FABP2 (fatty acid binding protein 2)
- FKBP4P1 (FKBP prolyl isomerase 4 pseudogene 1)
- GK6P (glycerol kinase 6 pseudogene)
- GTF2IP12 (general transcription factor IIi pseudogene 12)
- KLHL2P1 (kelch like family member 2 pseudogene 1)
- KRT18P21 (keratin 18 pseudogene 21)
- LINC01365 (long independently transcribed non-coding RNA 1365)
- LINC01378 (long independently transcribed non-coding RNA 1378)
- LINC02262 (long independently transcribed non-coding RNA 2262)
- LINC02264 (long independently transcribed non-coding RNA 2264)
- METTL14 (methyltransferase 14, N6-adenosine-methyltransferase non-catalytic subunit)
- METTL14-DT (METTL14 divergent transcript)
- MIR1973 (microRNA 1973)
- MIR577 (microRNA 577)
- MRPL42P1 (mitochondrial ribosomal protein L42 pseudogene 1)
- MRPS33P3 (mitochondrial ribosomal protein S33 pseudogene 3)
- MYOZ2 (myozenin 2)
- NDST3 (N-deacetylase and N-sulfotransferase 3)
- NDST3-AS1 (NDST3 antisense RNA 1)
- NDST4 (N-deacetylase and N-sulfotransferase 4)
- NDUFS5P5 (NADH:ubiquinone oxidoreductase subunit S5 pseudogene 5)
- NT5C3AP1 (NT5C3A pseudogene 1)
- PDE5A (phosphodiesterase 5A)
- PGAM4P2 (phosphoglycerate mutase family member 4 pseudogene 2)
- PRSS12 (serine protease 12)
- RN7SL184P (RNA, 7SL, cytoplasmic 184, pseudogene)
- RN7SL808P (RNA, 7SL, cytoplasmic 808, pseudogene)
- RNU1-138P (RNA, U1 small nuclear 138, pseudogene)
- RNU4-33P (RNA, U4 small nuclear 33, pseudogene)
- RNU6-1054P (RNA, U6 small nuclear 1054, pseudogene)
- RNU6-119P (RNA, U6 small nuclear 119, pseudogene)
- RNU6-1217P (RNA, U6 small nuclear 1217, pseudogene)
- RPF2P2 (ribosome production factor 2 homolog pseudogene 2)
- RPSAP35 (ribosomal protein SA pseudogene 35)
- SEC24D (SEC24 homolog D, COPII component)
- SEPTIN14P4 (septin 14 pseudogene 4)
- SEPTIN7P14 (septin 7 pseudogene 14)
- SNHG8 (small nucleolar RNA host gene 8)
- SNORA24 (small nucleolar RNA, H/ACA box 24)
- SYNPO2 (synaptopodin 2)
- SYNPO2-AS1 (SYNPO2 antisense RNA 1)
- TRAM1L1 (translocation associated membrane protein 1 like 1)
- TRMT112P1 (tRNA methyltransferase subunit 11-2 pseudogene 1)
- TTC39CP1 (tetratricopeptide repeat domain 39C pseudogene 1)
- UGT8 (UDP glycosyltransferase 8)
- USP53 (ubiquitin specific peptidase 53)
- USP53-DT (USP53 divergent transcript)

Set: chr4q26
Ensembl 116 genes in cytogenetic band chr4q26
Exact source: Ensembl 116 human gene annotation on the GRCh38.p14 reference chromosomes only.
